Organism: Canis lupus familiaris
Source: Gene Ontology annotations
Aspect: molecular function
Evidence codes: IEA electronic annotation; ISS sequence or structural similarity

Genes annotated directly (5):
- ACKR3: enables, ISS; IEA
- CXCR6: enables, IEA
- HMGB1 (high mobility group box 1): enables, IEA
- CXCR3: enables, ISS
- ACKR5: enables, IEA

Further genes annotated to more specific terms (2):
- A2M (alpha-2-macroglobulin)
- CXCR2

GO term: C-X-C chemokine binding
Binding to a C-X-C chemokine; C-X-C chemokines have a single amino acid between the first two cysteines of the characteristic four cysteine motif.
Identifier: GO:0019958
Parent terms: is a chemokine binding
Child terms with annotated genes: interleukin-8 binding (2)
